ZNF816 (zinc finger protein 816)
Homo sapiens, ChEA3 tissue library, muscle

Content: genes co-expressed with the factor in samples of this tissue

Co-expressed genes (299):
C3orf38, CSNK1G1, IFT70B, ZNF322, FAM86C1P, FAM187A, ZFP90, ZNF761, ZNF845, BBOF1, ZNF57, TMF1, SEC22B, CTD-2331H12.8, IFT70A, UBXN8, ZNF600, CSNK1A1, LSM1, FAM91A1, LINC03124, RIOX1, PALB2, SLC25A51, ZNF883,
ALG10, NOL10, FAM86EP, SLC50A1, MED8, DNAAF19, ZNF267, SHQ1, TYW3, RP11-113D6.10, ZNF468, OBI1, CTTNBP2NL, NIFK, PRIM2, EXO5, EEF2KMT, ZNF137P, CDYL2, SCAMP1, ZNF512, SLC30A5, ZNF404, SMIM15, DNAAF4,
RP11-453E17.3, ANKRD18CP, KLRA1P, CENPN, CCPG1, DNAJB14, MGAT2, CHMP4A, PFN1P8, CIBAR1, ZSCAN32, RPL23AP2, RP4-777O23.3, REP15, C5orf34, NBEAP3, ZNF28, HSPA14, GPN1, TAF1A, ERVK3-1, SRD5A3, SRP54-AS1, ZNF286A, AC092835.2,
RP11-611O2.3, STX6, PAQR7, ADAT1, CCL27, TMEM128, HNRNPCP2, BRD3OS, WRN, TMEM87A, AC093724.2, KTI12, MOB1A, ERCC8, SNAPC1, AC108938.5, AC007272.3, L3HYPDH, RP11-15H20.8, SOCS4, RP11-145E5.5, BEND3P1, RARS1, PDCL, LDAH,
H2BP1, CTD-2547E10.6, ROCK1, ZNF613, CDC123, TSTD3P, ZNF23, SPTLC1, PUM3, EAF1, RP3-461F17.3, TMEM167A, CREB1, MED27, RXYLT1, MAP9, TMEM260, SSB, UCHL3, SMURF2P1, UBE2Q2P16, ZUP1, SERHL2, RP11-756A22.7, CHST4,
GJA9, ATE1OSP, ULK4, HDX, FAM86HP, RPL23AP51, NME2, AC245100.1, RP11-1223D19.1, RP11-27I1.4, RP11-295P9.13, AMMECR1L, XRN2, RP11-134G8.6, THUMPD3, DCAF13, DUXAP8, RP11-83J16.3, RAP1GDS1, ZBTB32, ZNF184, TMOD3, ZNF550, DUXAP9, PRELID3B,
TMCO1, NANP, AP3B1, TMED6, COX7A2L, RNASE4, CH17-385C13.2, MDP1, ODF2, STRIP1, RNF2, RP11-89K11.1, ERICH6, SYNJ2BP-COX16, RPS21P4, TNPO1, BBS12, TMTC3, RP11-727A23.1, CCDC181, PIGBOS1, KIAA1586, ERGIC2, OR7E38P, CH17-478G19.2,
NUPR2, STPG4, ZNF525, PTMAP5, ANG, MIPEPP3, GLUD1P2, RP11-55J15.2, PA2G4P4, LRRC74BNL, ULK4P2, AC007228.8, PABPC5, CTD-2666L21.1, H3P4, AC093616.4, RBM8B, PLRG1, AC005779.2, IL36RN, RP11-495P10.10, CTD-2313N18.7, PSMA2P3, RAB40A, RP11-763B22.3,
ATG101, RP11-266K4.1, NSUN3, GPAA1P2, GOLGA8M, NME2P1, GPX8, RP11-697N18.3, RP4-614O4.11, CEP164P1, AC016582.2, SRA1, RP11-77K12.5, OSTF1, FADD, DHX29, SPRING1, ASCC3, THG1L, ZNF410, RPSAP41, RSRC1, ATP6V1C1, IFT57, CTC-459F4.6,
RP11-262H14.11, RP3-370M22.8, TBC1D26, GORAB, GOLM2, DNAJC9, RP11-475I24.9, PRPF40A, ZBTB45P1, AC007389.1, TMED2, IFT38, C16orf46, SLC25A1P5, PRPF18, ACBD3, SNX16, FAM32A, DEFB109B, AC000095.12, WHR1, RLIG1, UBE2Q2P6, SMARCA5, ZNF337,
CYP19A1, PTENP1, CSPG4P5, GS1-259H13.13, RP11-330M2.4, MC1R, RP11-403I13.4, SNX6, IFITM4P, CASP8AP2, ZNF699, ABC14-864958H18.2, JKAMP, RP11-98L12.2, HAUS2, SLC25A24, RAB40AL, DDX50, CALHM6, MICE, TAF1B, ZDHHC20, YTHDF3, PDE4DIPP4, DEFB109D,
ZNF813, GTF2H1, AC009120.3, C14orf93, TIGAR, OOSP1, LCA5, GNAI3, ETDB, LDHAL6B, RP11-343C2.9, FUT4, DNAI3, POGLUT1, BMS1, EIF3M, ACTR8, HOXB7, VMA12, CDC42, ZNF625-ZNF20, TEN1, RBBP9, LARP7
